Abnormal Spinal Cord Dorsal Column Morphology MP:0009677
Mus musculus, Enrichr library MGI Mammalian Phenotype Level 4 2024

Set type: genes associated with a phenotype
Resource: http://www.informatics.jax.org/

Genes (12):
- Dcc (DCC netrin 1 receptor)
- B4gat1 (beta-1,4-glucuronyltransferase 1)
- Chn1 (chimerin 1)
- Crppa (CDP-L-ribitol pyrophosphorylase A)
- Epha4 (Eph receptor A4)
- Npr2 (natriuretic peptide receptor 2)
- Nrp2 (neuropilin 2)
- Ntn1 (netrin 1)
- Runx3 (runt related transcription factor 3)
- Tenm4 (teneurin transmembrane protein 4)
- Uchl1 (ubiquitin carboxy-terminal hydrolase L1)
- Unc5c (unc-5 netrin receptor C)
